Organism: Bos taurus
Source: Gene Ontology annotations
Aspect: molecular function
Evidence codes: IBA biological aspect of ancestor; IDA direct assay; IEA electronic annotation; ISS sequence or structural similarity

Genes annotated directly (7):
- ASGR2 (asialoglycoprotein receptor 2): enables, IBA
- CLEC10A (C-type lectin domain containing 10A): enables, IBA
- CLEC6A (C-type lectin domain containing 6A): enables, ISS
- CLN5 (CLN5 intracellular trafficking protein): enables, ISS; IEA
- COLEC11 (collectin subfamily member 11): enables, ISS; IEA
- IGF2R (insulin like growth factor 2 receptor): enables, IDA PMID:12665524; IEA
- LMAN2L (lectin, mannose binding 2 like): enables, IBA

Genes annotated directly: enables, IEA (6):
CLEC4A, CLEC4D, CLEC4G, COLEC10, MBL2, MRC1

GO term: D-mannose binding
Binding to mannose, a monosaccharide hexose, stereoisomeric with glucose, that occurs naturally only in polymerized forms called mannans.
Identifier: GO:0005537
Parent terms: is a monosaccharide binding
